# response to monosaccharide

Organism: Homo sapiens
Source: Gene Ontology annotations
Aspect: biological process
Evidence codes: IEA electronic annotation

Any process that results in a change in state or activity of a cell or an organism (in terms of movement, secretion, enzyme production, gene expression, etc.) as a result of a monosaccharide stimulus.

Genes annotated directly (2):
- HMGCS2 (3-hydroxy-3-methylglutaryl-CoA synthase 2): involved in, IEA
- PLCB1 (phospholipase C beta 1): involved in, IEA

Further genes annotated to more specific terms (136):
FSHB, CLTRN, EIF2B5, OGT, SLC29A1, TCF7L2, GHRHR, COL6A3, CYP7A1, PCK1, GIP, APOA2, RAB11FIP2, MIR16-1, KAT5, ELAVL1, RAB11FIP5, PRKAA2, COL1A1, RPTOR, SELENOS, LCN2, MIRLET7G, FSHR, GCLC,
CASR, RASAL2, NR0B2, GYS2, PFKL, EGR1, SLC12A7, LIN28A, TGFB1, MIR320B1, GAS6, ITGA2, LEP, FOXO3, GJD3, GCLM, CARTPT, SMAD3, NKX2-2, GIPR, NPPA, PTPRN2, HNF4A, CAMP, PCK2,
SRF, ANGPT2, IRS2, MIR15A, MLXIPL, GPER1, CAT, EIF2B4, MAFA, SLC39A14, PAX2, SELENOT, MIR320B2, OPRK1, LPL, CASP3, CMA1, PTPRN, THBS1, RACK1, VAMP2, CYBA, SOD2, GCK, ENDOG,
USF2, SMAD4, MIR320A, ZBTB20, KCNB1, AGER, NEUROD1, GATA4, RAB11B, USF1, XBP1, MIR337, PPARA, TNF, GUCA2B, SOX4, NCF1, TXNIP, SERPINF1, PRKACA, MIR320E, UCN3, SLC26A6, NPTX1, SREBF1,
PRKAA1, NKX6-1, UNC13B, IGF1R, ADCY8, TREM2, GPLD1, ZBED3, MIR221, PPARD, UCP2, GPX1, HNF1A, COL6A2, GLCCI1, GCKR, EIF2B2, MIR320C1, CGA, GSTP1, SLC30A8, PDX1, MIR146A, MIR320D1, SLC2A5,
EIF2B1, TRA2B, PKLR, ADIPOQ, CA1, ERN1, FIS1, ZNF236, MIR320D2, MIR320C2, EIF2B3

Identifier: GO:0034284
Synonyms: response to monosaccharide stimulus
Parent terms: is a response to carbohydrate
Child terms with annotated genes: response to hexose (131); response to L-ascorbic acid (5); cellular response to monosaccharide stimulus (87); response to glyceraldehyde (1)
